Organism: Homo sapiens
Source: ChIP-Atlas target genes
Method: ChIP-seq peaks within 5 kb of the transcription start site, averaged over public experiments; at most 1,000 genes are listed

Genes ranked by mean peak score (24):
- FRG2C (FSHD region gene 2 family member C)
- DUX4 (double homeobox 4)
- FRG2 (FSHD region gene 2)
- OR2T1 (olfactory receptor family 2 subfamily T member 1)
- MTRNR2L1 (MT-RNR2 like 1 (pseudogene))
- CCDC200 (coiled-coil domain containing 200)
- USP17L5 (ubiquitin specific peptidase 17 like family member 5)
- USP17L30 (ubiquitin specific peptidase 17 like family member 30)
- USP17L29 (ubiquitin specific peptidase 17 like family member 29)
- USP17L28 (ubiquitin specific peptidase 17 like family member 28)
- USP17L27 (ubiquitin specific peptidase 17 like family member 27)
- USP17L26 (ubiquitin specific peptidase 17 like family member 26)
- USP17L25 (ubiquitin specific peptidase 17 like family member 25)
- USP17L24 (ubiquitin specific peptidase 17 like family member 24)
- SPAAR (small regulatory polypeptide of amino acid response)
- LOC102724652 (crystallin alpha A2)
- CRYAA (crystallin alpha A)
- USP17L15 (ubiquitin specific peptidase 17 like family member 15)
- OPRL1 (opioid related nociceptin receptor 1)
- LKAAEAR1 (LKAAEAR motif containing 1)
- USP17L22 (ubiquitin specific peptidase 17 like family member 22)
- USP17L20 (ubiquitin specific peptidase 17 like family member 20)
- SPATC1L (spermatogenesis and centriole associated 1 like)
- COL23A1 (collagen type XXIII alpha 1 chain)

Factor: CTSG (cathepsin G)
